Ptk6
Mus musculus, miEAA, miRTarBase mature

microRNAs (10):
mmu-miR-10a-5p mmu-miR-10b-5p mmu-miR-1199-5p mmu-miR-1953 mmu-miR-298-5p mmu-miR-3079-5p mmu-miR-3082-5p mmu-miR-339-5p mmu-miR-706 mmu-miR-709
